Set: cholesterol, hdl; triglycerides
Species: Homo sapiens
Database: Harmonizome dataset GAD Gene-Disease Associations
Description: disease cluster belonging to disease group metabolic (Genetic Association Database)
Set type: disease
Association: gene-disease associations curated from genetic association studies
Measurement: genetic association by data aggregation from genome-wide association and other genetic association studies

Genes (7):
ABCA1, APOA1, APOC3, CETP, LIPC, LPL, PON1
